CD70
Homo sapiens, Harmonizome dataset DGIdb Drug Targets 2026

CD70 molecule. The protein encoded by this gene is a cytokine that belongs to the tumor necrosis factor (TNF) ligand family. This cytokine is a ligand for TNFRSF27/CD27. It is a surface antigen on activated, but not on resting, T and B lymphocytes. It induces proliferation of costimulated T cells, enhances the generation of cytolytic T cells, and contributes to T cell activation. This cytokine is also reported to play a role in regulating B-cell activation, cytotoxic function of natural killer cells, and immunoglobulin sythesis. [provided by RefSeq, Jul 2008] (NCBI Entrez Gene Database, 970)

Link: https://dgidb.org/results?searchType=drug&searchTerms=CD70
Set type: drug
Association: protein-drug associations by data aggregation and curation
Measurement: association by data aggregation

Genes (1):
CD27
